microRNA set: membrane depolarization during AV node cell action potential (GO:0086045)
Species: Homo sapiens
Database: miEAA, GO Annotations indirect mature

microRNAs (79):
hsa-miR-1-3p hsa-miR-103a-3p hsa-miR-125a-3p hsa-miR-133a-3p hsa-miR-1343-5p hsa-miR-16-5p hsa-miR-185-3p hsa-miR-186-3p hsa-miR-192-5p hsa-miR-19a-5p hsa-miR-19b-1-5p hsa-miR-19b-2-5p hsa-miR-203b-3p hsa-miR-204-5p hsa-miR-2052 hsa-miR-208a-3p hsa-miR-208b-3p hsa-miR-211-5p hsa-miR-2110 hsa-miR-26b-5p hsa-miR-29a-3p hsa-miR-3147 hsa-miR-3150a-3p hsa-miR-3162-3p hsa-miR-3175
hsa-miR-335-5p hsa-miR-378a-5p hsa-miR-3934-5p hsa-miR-3938 hsa-miR-4260 hsa-miR-4270 hsa-miR-4283 hsa-miR-4300 hsa-miR-4425 hsa-miR-4441 hsa-miR-4446-5p hsa-miR-4450 hsa-miR-4487 hsa-miR-4489 hsa-miR-4492 hsa-miR-4498 hsa-miR-4505 hsa-miR-450a-2-3p hsa-miR-4635 hsa-miR-4667-3p hsa-miR-4680-5p hsa-miR-4731-5p hsa-miR-4755-5p hsa-miR-4780 hsa-miR-5001-5p
hsa-miR-5006-3p hsa-miR-5193 hsa-miR-548u hsa-miR-5572 hsa-miR-5591-5p hsa-miR-5787 hsa-miR-623 hsa-miR-640 hsa-miR-6726-5p hsa-miR-6754-5p hsa-miR-6763-5p hsa-miR-6778-5p hsa-miR-6780b-3p hsa-miR-6790-3p hsa-miR-6791-5p hsa-miR-6810-5p hsa-miR-6821-3p hsa-miR-6825-5p hsa-miR-6857-5p hsa-miR-6865-3p hsa-miR-6883-3p hsa-miR-7106-5p hsa-miR-7158-3p hsa-miR-7161-5p hsa-miR-762
hsa-miR-764 hsa-miR-8087 hsa-miR-920 hsa-miR-939-5p
